dyskeratosis congenita, autosomal recessive 2
Homo sapiens, GenCC gene-disease validity submissions

Identifier: MONDO:0013519

Genes (1):
- NHP2 (NHP2 ribonucleoprotein): moderate (autosomal recessive, Ambry Genetics); limited (autosomal recessive, ClinGen) PMID:11074001 PMID:11160879; strong (autosomal recessive, Labcorp Genetics (formerly Invitae)) PMID:18523010 PMID:20008900; moderate (autosomal recessive, G2P) PMID:18523010 PMID:30472699; 1 more
